# P02726 Aminobutyrate degradation

Organism: Homo sapiens
Source: miEAA, miRWalk Pathways mature

microRNAs (6):
- hsa-miR-30c-5p
- hsa-miR-215-5p
- hsa-miR-155-5p
- hsa-miR-335-5p
- hsa-miR-24-3p
- hsa-miR-192-5p
